# Regulation of FZD by ubiquitination

Organism: Homo sapiens
Source: miEAA, miRPathDB Reactome mature

microRNAs (14):
- hsa-miR-130a-3p
- hsa-miR-130b-3p
- hsa-miR-132-3p
- hsa-miR-212-3p
- hsa-miR-29c-3p
- hsa-miR-301a-3p
- hsa-miR-301b-3p
- hsa-miR-3666
- hsa-miR-4295
- hsa-miR-454-3p
- hsa-miR-488-3p
- hsa-miR-653-5p
- hsa-miR-6716-5p
- hsa-miR-6730-5p
